Organism: Drosophila melanogaster
Source: FlyEnrichr library GO Biological Process GeneRIF
Set type: genes linked to the term through PubMed papers that mention both

Genes (13):
bnl, Cow, dally, dlp, dpp, Dsor1, Hs3st-A, Hs3st-B, htl, RasGAP1, SPARC, Sulf1, wg

Gene list: heparan sulfate proteoglycan catabolic process (GO:0030200)
